Organism: Homo sapiens
Source: Harmonizome dataset DISEASES Text-mining Gene-Disease Association Evidence Scores
Set type: disease
Association: gene-disease associations from automated text-mining of biomedical literature
Measurement: association by text-mining

Genes (303):
BMP2, BGLAP, ALPG, ALPP, ALPL, F5, RUNX2, ACAN, TNFRSF11B, COL2A1, PTH, PROS1, AMIGO2, ZNF461, ZNF28, TNFSF11, CYP2C8, GBA1, NCDN, F2, CYP27C1, BMP7, NOTCH1, PLG, SERPINE1,
MTHFR, VEGFA, EGFL6, IHH, COL9A3, ZNF71, TBC1D9, DLK2, SCAND1, CHST2, GPR26, XIRP2, SOST, SERPINC1, CBY3, CALCA, EGFL8, FDPS, COL9A2, PLAT, RBMS3, MMP13, ACP3, RBBP9, SMR3A,
PPARG, ABCB1, COMP, GALNT13, PRR20C, PRR20E, CCL18, IGF1, PTH2R, PRR20A, WRNIP1, DNTT, P3H2, GALNT15, COL9A1, COL1A1, C4BPA, PLAC8, CLCN2, WNT3A, SOX9, DKK1, F3, CD4, CTSK,
SP7, MSLNL, PHIP, SMAD7, CYP3A4, NARF, AOAH, MSX1, TPRG1L, ASRGL1, POSTN, FAM120A, VWF, EHF, SON, LAX1, MMP3, TBX5, LRP5, F8, GABRB3, CHIT1, CRP, HBD, C1QC,
ACTG2, APOB, ERC1, MYDGF, PON1, MATR3, ACP5, FAF1, TNR, ADAM2, ELOVL2, ERCC8, STRADA, CTDP1, IL1B, PAX1, PGRMC1, SIK1, FBL, IL33, ANXA2, CUL4B, TGFB1, CCDC34, TLR4,
POLE, HBB, OGN, RER1, NELL1, ESR1, GH1, HBA2, TBX1, CASP3, GABRA1, VEGFC, DPYS, GP9, FBLL1, BMP6, IL17A, CHRNB1, SLC1A7, SREBF2, TIMP1, BIN2, NCOA2, NOS3, NPPC,
HBG2, TFPI, APOA1, FBLN2, HBA1, A1BG, BMP4, HIF1A, IL31RA, STAG2, CHRND, C4B, COL5A2, IVD, EGFL7, EPHB1, PRKCD, PDGFB, FGF2, OCM2, ANXA5, TLK2, PTCH2, OCM, DCSTAMP,
CD34, GAPDH, HAT1, C1QB, DSG1, MMP16, METTL13, THBD, SERPINB3, OR10T2, NFKB2, WNT3, CCL5, ANXA6, VDR, MMD, DFFB, PTHLH, SATB2, LOX, TAC1, CHRNE, HYOU1, SERPINF2, CP,
MMP8, WDFY2, CALCOCO2, ULK1, DLX5, MMP9, CNR2, TNF, CXCL12, MYD88, ACP1, ALB, TRPS1, TRPC3, PPT1, COL6A1, LUM, PEPD, HSF4, VCAN, EXT1, IFI44L, FBLN1, ACOT13, MATN3,
BMPR1A, UNG, C5AR1, FRY, COL10A1, PDE4B, COL1A2, GJA5, AZGP1, EPHA4, NPTXR, CCN6, AKR7A2, MCM8, BAK1, FMOD, ASPN, IRF6, ADAMTS3, TGFBR1, HPR, CEBPB, UBC, RPS27A, PTH1R,
MEF2C, ANGPTL4, PIN1, MTR, CASP6, FBN1, GLI3, FGFR3, UBB, ADAMTS4, RNASEH2A, NCOA1, CD59, RAC2, CCN2, LEF1, CD44, PFN2, CTSB, SMAD3, PRRC2A, TGFBR2, ITGAL, NOG, MPO,
MMP2, SMO, ZFPM1, F10, GZMB, SIX2, TGFBI, FGF7, RAP1A, WNT10B, APAF1, NBL1, HP, CCL4, CYP2C9, TCIRG1, FHL1, PTCH1, F9, SCG2, LARS1, IL23R, EPHB3, SEPTIN4, CR1,
RNF112, WDR11, CYP2C19

Gene set: ischemic bone disease
A bone disease that results_in an interruption of blood supply located_in bone. (Human Disease Ontology, DOID_0080008)
